Organism: Homo sapiens
Source: DSigDB
Evidence: approved drug, PubChem bioassay activity

Targets (15):
- CA12 (carbonic anhydrase 12): Ki 0.261 uM
- CA7 (carbonic anhydrase 7): Ki 0.513 uM
- CA2 (carbonic anhydrase 2): Ki 0.065 uM
- CA1 (carbonic anhydrase 1): Ki 0.062 uM
- CA6 (carbonic anhydrase 6): Ki 0.245 uM
- CA5A (carbonic anhydrase 5A): Ki 0.499 uM
- CA9 (carbonic anhydrase 9): Ki 0.42 uM
- CA14 (carbonic anhydrase 14): Ki 0.052 uM
- CA5B (carbonic anhydrase 5B): Ki 0.322 uM
- ESR1 (estrogen receptor 1): Potency 14.9601 uM
- GPR35 (G protein-coupled receptor 35): Ki 3.27 uM; EC50 6.2 uM; EC50 11.2 uM
- SLC12A1 (solute carrier family 12 member 1)
- HSD11B1 (hydroxysteroid 11-beta dehydrogenase 1): IC50 3.76 uM
- CA4 (carbonic anhydrase 4): Ki 0.564 uM
- AR (androgen receptor): Ratio Potency (uM) 26.8325 uM

Compound: furosemide
